Organism: Homo sapiens
Source: Harmonizome dataset GO Biological Process Annotations 2015
Set type: biological process

Genes (11):
ADSL, AMPD1, AMPD2, AMPD3, ATIC, GART, HPRT1, PAICS, PFAS, PPAT, PRTFDC1

Gene set: imp biosynthetic process
The chemical reactions and pathways resulting in the formation of IMP, inosine monophosphate. (Gene Ontology, GO_0006188)
Link: http://amigo.geneontology.org/amigo/term/GO:0006188
